Organism: Canis lupus familiaris
Source: Gene Ontology annotations
Aspect: molecular function
Evidence codes: IBA biological aspect of ancestor; IEA electronic annotation

Genes annotated directly (2):
- GNPDA1: enables, IEA; IBA
- GNPDA2: enables, IEA; IBA

GO term: glucosamine-6-phosphate deaminase activity
Catalysis of the reaction: D-glucosamine 6-phosphate + H2O = beta-D-fructose 6-phosphate + NH4.
Identifier: GO:0004342
Parent terms: is a deaminase activity
